brain-derived neurotrophic factor receptor activity
Sus scrofa, Gene Ontology annotations

Combining with a brain-derived neurotrophic factor and transmitting the signal across the plasma membrane to initiate a change in cell activity.

Identifier: GO:0060175
Synonyms: BDNF-activated receptor activity; brain-derived neurotrophic factor-activated receptor activity
Parent terms: is a transmembrane receptor protein tyrosine kinase activity; is a neurotrophin receptor activity
Aspect: molecular function
Evidence codes: IBA biological aspect of ancestor; IEA electronic annotation

Genes annotated directly (1):
- NTRK2 (neurotrophic receptor tyrosine kinase 2): enables, IBA; IEA
